JUN kinase activity
Rattus norvegicus, Gene Ontology annotations

Catalysis of the reaction: JUN + ATP = JUN phosphate + ADP. This reaction is the phosphorylation and activation of members of the JUN family, a gene family that encodes nuclear transcription factors.

Identifier: GO:0004705
Synonyms: JNK
Parent terms: is a MAP kinase activity
Aspect: molecular function
Evidence codes: IBA biological aspect of ancestor; IDA direct assay; IEA electronic annotation; IMP mutant phenotype; ISO sequence orthology; ISS sequence or structural similarity; TAS traceable author statement

Genes annotated directly (4):
- Mapk9 (mitogen-activated protein kinase 9): enables, IDA PMID:10051439; IDA PMID:17064355; IMP PMID:9786861; IBA; 2 more
- Mapk8 (mitogen-activated protein kinase 8): enables, IDA PMID:11849756; TAS PMID:12011047; IDA PMID:17064355; ISS; 3 more
- Mapk10 (mitogen activated protein kinase 10): enables, IDA PMID:10051439; ISS; IBA; IEA; 1 more
- Maged1 (MAGE family member D1): enables, TAS
